Organism: Homo sapiens
Source: Enrichr library Virus-Host PPI P-HIPSTer 2020
Set type: human proteins that interact, or are predicted to interact, with a virus or viral protein
Resource: http://phipster.org/

Genes (9):
- CD8B (CD8 subunit beta)
- SFN (stratifin)
- VPREB3 (V-set pre-B cell surrogate light chain 3)
- YWHAB (tyrosine 3-monooxygenase/tryptophan 5-monooxygenase activation protein beta)
- YWHAE (tyrosine 3-monooxygenase/tryptophan 5-monooxygenase activation protein epsilon)
- YWHAG (tyrosine 3-monooxygenase/tryptophan 5-monooxygenase activation protein gamma)
- YWHAH (tyrosine 3-monooxygenase/tryptophan 5-monooxygenase activation protein eta)
- YWHAQ (tyrosine 3-monooxygenase/tryptophan 5-monooxygenase activation protein theta)
- YWHAZ (tyrosine 3-monooxygenase/tryptophan 5-monooxygenase activation protein zeta)

Gene list: Zaire ebolavirus small secreted glycoprotein (gene: GP)
